Organism: Homo sapiens
Source: DSigDB
Evidence: PubChem bioassay activity

Targets (2):
- DRD2 (dopamine receptor D2)
- SLC5A7 (solute carrier family 5 member 7)

Compound: Ipidacrine
